GO term: SAGA-type complex
Species: Schizosaccharomyces pombe
Database: Gene Ontology annotations
Description: A histone acetyltransferase complex that acetylates nucleosomal histones H2B, H3, or H4 and is required for the expression of a subset of Pol II-transcribed genes. This complex includes the acetyltransferases GCN5/KAT2A or PCAF/KAT2B, several proteins of the ADA, SGF and SPT families, and several TBP-associate proteins (TAFs).
Identifier: GO:0070461
Synonyms: SAGA family complex
Parent terms: is a histone acetyltransferase complex
Child terms with annotated genes: SAGA complex (19)
Aspect: cellular component
Evidence codes: IBA biological aspect of ancestor; IEA electronic annotation

Genes annotated directly (4):
- ada2 (SAGA complex subunit Ada2): part of, IBA
- gcn5 (SAGA complex histone acetyltransferase catalytic subunit Gcn5): part of, IEA
- hfi1 (SAGA complex subunit Hfi1/Ada1): part of, IEA
- taf12 (SAGA complex/transcription factor TFIID complex subunit A Taf12): part of, IEA

Further genes annotated to more specific terms (15):
ngg1, sgf11, sgf29, sgf73, spt20, spt3, spt7, spt8, sus1, taf10, taf5, taf6, taf9, tra1, ubp8
